# PMC11976705-cbm-22-266-s008.pdf-6-GLI1_GLI1

Organism: Homo sapiens
Source: Harmonizome dataset Rummagene Transcription Factor Associations 2026
Set type: transcription factor
Association: gene-transcription factor associations from automated text-mining of biomedical literature
Measurement: association by text-mining

Genes (34):
- ABCC12 (ATP binding cassette subfamily C member 12)
- AFG3L2 (AFG3 like matrix AAA peptidase subunit 2)
- AK9 (adenylate kinase 9)
- BAHCC1 (BAH domain and coiled-coil containing 1)
- CARD10 (caspase recruitment domain family member 10)
- CCAR1 (cell division cycle and apoptosis regulator 1)
- CEP350 (centrosomal protein 350)
- CERK (ceramide kinase)
- CNTN3 (contactin 3)
- GPC1 (glypican 1)
- IFI44 (interferon induced protein 44)
- ITPR3 (inositol 1,4,5-trisphosphate receptor type 3)
- JAK3 (Janus kinase 3)
- KLHL20 (kelch like family member 20)
- MUC19 (mucin 19, oligomeric (gene/pseudogene))
- NBEA (neurobeachin)
- NME4 (NME/NM23 nucleoside diphosphate kinase 4)
- NSUN7 (NOP2/Sun RNA methyltransferase family member 7)
- OSMR (oncostatin M receptor)
- PABPC3 (poly(A) binding protein cytoplasmic 3)
- PARP14 (poly(ADP-ribose) polymerase family member 14)
- PCLO (piccolo presynaptic cytomatrix protein)
- RAD21L1 (RAD21 cohesin complex component like 1)
- RHOBTB1 (Rho related BTB domain containing 1)
- RPL38 (ribosomal protein L38)
- SARS2 (seryl-tRNA synthetase 2, mitochondrial)
- SCN11A (sodium voltage-gated channel alpha subunit 11)
- SLC35E3 (solute carrier family 35 member E3)
- ST8SIA2 (ST8 alpha-N-acetyl-neuraminide alpha-2,8-sialyltransferase 2)
- TALDO1 (transaldolase 1)
- TRAK2 (trafficking kinesin protein 2)
- TRIP13 (thyroid hormone receptor interactor 13)
- VWA3B (von Willebrand factor A domain containing 3B)
- XYLT1 (xylosyltransferase 1)

Study: PMC11976705
